ZNF175 (zinc finger protein 175)
Homo sapiens, ChEA3 tissue library, cervix

Content: genes co-expressed with the factor in samples of this tissue

Co-expressed genes (300):
HMGB1P1 SLC13A3 ZNF354A ZNF17 ZNF418 ZNF271P ZNF432 SNAP29 TARS3 ZNF3 THNSL1 ZNF257 KANSL1L RMDN1 IRAK1BP1 ZNF528 ZNF543 MAGEB10 CSMD2 RP11-483K5.2 DTNA INTS8 RMND1 DYNC2LI1 ZNF329
GAL3ST4 MTND1P10 TSPAN5 GRK4 TMEM106B TSPYL4 AK7 DENND10 ZNF552 GIT2 AL354828.2 NTPCR PYCARD DCC TCEAL3 DCAF16 AC098614.2 ZFP1 MRO BDKRB1 CNTNAP2 YWHAEP5 CEP57L1 TADA2B RP11-118H4.1
AC096664.1 POTEE RP11-302B13.1 ZNF440 KIAA0408 AC000089.3 CIART LY6G5C AC009302.2 LYRM2 UGDH RP11-613M5.2 METTL2B DMGDH GS1-21A4.2 MSNP1 RP4-673D20.3 DYNLT2B GFRAL METTL14 CALM2P2 TLR7 ATL1 FAM180A APPBP2
PLA2G12A ZNF616 CTD-2248H3.1 C1orf50 RTL5 TMEM86A SMIM11B CEP162 RNF8 ZNF264 TRIM23 RPL12P14 RP11-336N8.3 GPR27 CTB-50L17.14 BHMT DNAAF10 PPM1D PDE1B RP11-571F15.3 CRCP GDPD1 RP11-383G6.4 AC145141.1 AC007383.6
AGBL1 FNBP1P1 COG6 PANO1 PMCHL2 CTD-2561J22.2 AC008132.13 AIRIM AC009237.8 TAF1B CTB-1048E9.7 PDSS2 NPHP1 ZKSCAN1 TTPAL CDK8 TRIM37 GUSBP5 C12orf43 KNG1 CCL16 CC2D2A BEST3 ZNF875 ZFP2
C8orf34 LRRC43 GRAMD1C ZSCAN12 AC104306.1 LRRC37A5P ZNF83 AC004076.7 CFAP299 CFAP36 DSCAM SLC35D2 UGT1A1 ZNF252P GTPBP10 SEPTIN7P2 PCMTD2 ZNF786 IQCN FREM2 PLEKHB1 RELN FGF9 FAM217B SRP72P2
SLC30A8 APOM AC138517.6 RP11-2I17.1 WFDC11 MTRES1 KRABD1 ELMOD2 NSG1 HMGXB4 HMGN2P3 RPL26P19 AC006486.9 TRAPPC4 GDF5-AS1 RP11-805F19.4 RP11-163E9.2 NRROS AC009963.5 ZNF486 ZNF112 ZNF90P3 GLYATL2 SEPTIN14 MSANTD4
CEP112 CELP RP11-262D11.2 ZNF141 UGT2A1 POLN LGALS14 CFAP97 HNRNPA1P43 SAYSD1 GFRA1 EEF1A1P5 BCAS1 HAVCR1 SPTSSB ZNF181 RBMXP2 POPDC1 CH17-125A10.1 ATP12A RAC1P4 ABCC13 MYH13 RP1-140J1.4 AC126365.1
TBX2 KLHL9 MCHR2 OR7E21P TIFA ZIC4 RP11-849H4.2 PPIAP13 AC068044.1 SNX18P14 MYH4 KRTAP5-4 FBXO40 CCDC60 SUCLG2P4 ZC3H13 OTUD6A KRT18P51 TMC1 TEKT3 KRT8P24 XXBAC-BCX105G6.12 HNRNPABP1 NRL FAM197Y2
RHBDL2 AC005154.7 PPP2R3A ADCY1 SLC39A5 RP11-34P1.1 RP11-417N10.5 EIF1AY RPS4XP18 TMEM127 MEX3C CYCSP35 ARMC1 AC024592.12 PCDHB16 SOX6 CTD-2349B8.1 ASB8 NOXO1 IFT57 ZNF439 SNX18P12 LANCL2 C6orf141 TYW5
AP4M1 RP11-553P9.1 VSIG1 COL9A1 TCF23 CEP104 ZFP30 EXD1 ZNF595 DCAF5 RASL10A RP11-302I18.1 NFYB KRT8P18 TTLL10 TSPAN19 MBD5 PRSS40A RNF180 ARMC9 ZNF677 POU5F1B RPL15P3 RGS11 RP11-732A19.1
ILKAP RAB36 PRORY CBLN2 ANKRD50 RP11-864G5.1 RP11-58E21.1 SHANK2 GPR4 RPL12P42 RP11-460N11.2 CLUL1 RP11-153M7.3 NBEAP1 OPTN PCP4 TAF8 GRAMD4P3 GOLGA2P9 AC004953.1 RP11-756P10.3 TUBA5P COX18 GCC2 DHFR2
